NALCN channel complex subunits
Homo sapiens, HGNC gene groups

NALCN regulates the resting membrane potential by mediating the Na+ leak current in neurons, and it functions as a channelosome in complex with NALF1, UNC79, and UNC80. Dysfunction of the NALCN channelosome causes a broad range of neurological and developmental diseases called NALCN channelopathies in humans. References: PMID:34929720, PMID:35387979, PMID:35550517.

Identifier: HGNC group 3463

Members (4):
- NALCN (sodium leak channel, non-selective)
- NALF1 (NALCN channel auxiliary factor 1)
- UNC79 (unc-79 subunit of NALCN channel complex)
- UNC80 (unc-80 subunit of NALCN channel complex)
